# Pineoblastoma

Organism: Homo sapiens
Source: Enrichr library Rare Diseases AutoRIF ARCHS4 Predictions
Set type: genes associated with a disease
Resource: https://amp.pharm.mssm.edu/geneshot/

Genes (200):
A1CF ACIN1 ADAR ADIPOR2 AGPAT3 AKT1 ALDH4A1 ANAPC2 ANKRD52 AP1B1 AP3D1 APH1A APOA5 ARF3 ARFGEF2 ARHGAP35 ARHGEF10L ARHGEF11 ATN1 ATP1A1 ATRN ATXN2L ATXN7L3 BAG6 BLTP2
C4A C8A CABIN1 CARM1 CCAR2 CDC42BPB CERS2 CGN CHD4 CHERP CHMP4B CIC CLPTM1 CLTC CLUH CMTR1 CNOT1 CNOT3 COBL CPB2 CPSF7 CTNND1 CYP2C9 DAG1 DDB1
DDX17 DDX42 DIDO1 DIP2B DNM2 DOT1L DVL3 DYNLL2 EEF2 EIF4G1 EP400 EPHX1 ERF F2 FAM168A FAM168B FBXL19 FGA FGB GAA GAK GANAB GATAD2A GBF1 GCN1
GJB1 GLUD1 GLYR1 GNB1 GRAMD4 GRINA GTF2I GTF2IP4 GTF3C1 HCFC1 HDLBP HIRA HNF4A HNRNPL HNRNPUL1 HPX HTT HUWE1 ILF3 ILRUN INCENP INPPL1 INTS1 ITIH1 ITPK1
KDM3B KDM5C KHSRP LARP1 LMTK2 MARK2 MAT1A MAZ MCM3AP MGAT4B MINK1 MLEC MOGS MTOR NACC1 NCOR2 NEURL4 NFE2L1 NOP9 NR1I2 NUCB1 NUMA1 OSBP PACSIN2 PAH
PANK3 PBX2 PCK2 PCNX3 PDXK PHRF1 PLCG1 PLEKHM2 PLG PLXNB2 POLR2A POM121 POR PPP6R2 PRPF19 PRPF8 PRR12 PRRC2A PRRC2B PTPA PTPN23 RAD23B REPIN1 RXRA SBF1
SCAF1 SCRIB SEC16A SEC16B SELENOP SEPTIN9 SERPINA1 SLC22A1 SLC2A2 SLC39A14 SLC39A7 SLC4A2 SMARCD1 SMARCD2 SMG5 SMG7 SNRNP200 SORT1 SPTAN1 SRCAP SREBF2 SRRM2 STRN4 SUPT6H SYMPK
TAOK2 TBC1D9B TCF20 TJP2 TMEM63B TNPO2 TRAPPC10 TRIM28 TRRAP U2AF2 UBA1 UBP1 UBR4 UBTF UPF1 USF2 USP19 VAV2 WNK1 ZBTB12 ZC3H7B ZDHHC5 ZNF592 ZNF664 ZSWIM8
